CPSF7 (Homo sapiens): relations recorded in MSigDB transcription factor motif sets

CPSF7 has its expression controlled by AR; CREB1; E2F1; ELK1; GABPA; GABPB1; GABPB2; GATA1; JUN; MAZ; MYOD1; NR1H4; POU3F2; SP1; STAT1; STAT5A; STAT5B; TCF3; TFDP1; ZBTB14.